Escherichia phage Mu: curated Gene Ontology annotations
Source: UniProt-GOA
Evidence codes: IDA direct assay; IMP mutant phenotype

transcription repressor complex (cellular component, GO:0017053)
- ner (Negative regulator of transcription): part of, IDA PMID:2537762
- repc (Repressor protein c): part of, IDA PMID:16154589

viral capsid, major subunit (cellular component, GO:0098017)
- T (Major capsid protein): part of, IMP PMID:6213090

virus tail, sheath (cellular component, GO:0098027)
- L (Tail sheath protein): located in, IDA PMID:9714755

virus tail, tube (cellular component, GO:0098026)
- M (Tail tube protein): located in, IDA PMID:9714755

ATP hydrolysis activity (molecular function, GO:0016887)
- B (ATP-dependent target DNA activator B): enables, IMP PMID:23776210

double-stranded DNA endonuclease activity (molecular function, GO:1990238)
- A (DDE-recombinase A): enables, IMP PMID:20167799

transposase activity (molecular function, GO:0004803)
- A: enables, IMP PMID:7912831

viral release from host cell by cytolysis (biological process, GO:0044659)
- Mup25 (Releasin protein): involved in, IDA PMID:35471081
- Mup23.1 (Spanin, outer lipoprotein subunit): involved in, IDA PMID:35471081
- lys (SAR-endolysin): involved in, IDA PMID:35471081
